GO term: copper ion transport
Species: Danio rerio
Database: Gene Ontology annotations
Description: The directed movement of copper (Cu) ions into, out of or within a cell, or between cells, by means of some agent such as a transporter or pore.
Identifier: GO:0006825
Parent terms: is a transition metal ion transport
Child terms with annotated genes: copper ion import (4); copper ion transmembrane transport (3)
Aspect: biological process
Evidence codes: ISS sequence or structural similarity

Genes annotated directly (1):
- slc31a1 (solute carrier family 31 member 1): acts upstream of or within, ISS PMID:15019990

Further genes annotated to more specific terms (4):
- steap4 (STEAP family member 4)
- slc31a2 (solute carrier family 31 member 2)
- steap3 (STEAP family member 3, metalloreductase)
- atp7b (ATPase copper transporting beta)
